FOXD4L5 (forkhead box D4 like 5)
Homo sapiens, ChEA3 tissue library, lung

Content: genes co-expressed with the factor in samples of this tissue

Co-expressed genes (300):
CT476828.21, CT476828.5, DUX4L19, LDHAL6CP, GLIPR1L2, OR4A14P, RP11-402K9.1, DUX4L26, LRTM3, UTS2B, GADL1, TBC1D29P, EYS, EPPIN, RP1-76C18.1, IGFL4, AL023806.1, REDIC1, L2HGDH, RDH16, GSG1, HTN1, LINC02898, AC008072.1, RP11-74M13.4,
UNC80, EFCAB3, POTEC, RP11-526A4.1, CDC27P1, ZNF670-ZNF695, CT476828.20, HTRA4, CECR7, LRRTM4, RP11-153M7.3, ACSM2A, AP002962.1, CES3, ANKRD20A8P, ZNF519, RP11-308D16.2, PCDHA4, ANKRD20A3P, SLC22A25, C4BPB, MGAT4C, MED9, DPY19L2P2, PATE4,
SHC4, CCDC169, REXO1L1P, TECRL, UGT8, ZC3H11D, NXNL2, TMEM182, RP11-10O17.1, TCP10L3, RPL3L, HTN3, KLHL33, DYNAP, GYG2P1, ZSCAN30, RGMA, MYORG, MYLK3, FAM47E, TBC1D32, CYB5R4, RP11-47I22.4, PGM5P2, RP11-536C10.3,
CCDC125, SKINT1L, GNRHR2, CYB5R5, KCNB1, CCDC122, HERC2P8, SPP2, HERC2P5, MTCO1P1, PACRGL, AC008565.1, USP17L11, XKR9, C4orf36, ZNF471, CHP2, SLCO1A2, ZNF705G, APOL4, DNAH8, STK33, ABCC12, ASB3, WTIP,
SLC22A8, CAPS2, RP11-192H23.4, RP11-307A17.2, INO80C, FAM135B, TMEM212, AC009299.4, USH2A, CFAP69, BBS5, MTRFR, ACOT11, RGSL1, SRD5A1, CYSLTR1, CYP46A1, CRYBB2P1, RP11-432M8.5, TCTN1, ROCK1P1, ATP10B, MROH7, OR11A1, GRIN2B,
GOLGA8F, SCART1, RP5-1000K24.2, MCF2L2, PARP15, SULT1B1, ERVW-1, ALG11, TEX9, CDC27P3, GTF2IP13, ADH4, RP11-749H20.3, ADAMTSL3, EFCAB6, RASEF, FGF13, SULT1C5P, FAM228B, ZKSCAN3, RP1L1, GOLGA6A, KPNA5, ABCC9, CCDC148,
RP11-9J18.1, RP11-203I2.2, SLC38A9, COL28A1, ORC4, USP6, TBC1D8B, HHLA1, KIAA1328, STARD8, RP5-1063M23.3, GALR1, TCAF2, TMEM45A, RP11-574M7.1, SPTLC3, OPRM1, MAB21L3, AKR1B15, SPINK9, OPHN1, METTL21A, HERC2P4, BLOC1S6, FAM221A,
C15orf40, TTC34, STK3, DELEC1, ZNF788P, CCDC30, LCLAT1, CLN5, GRAMD4P7, PDZD9, LPA, NIBAN3, FBXO15, MIPOL1, TTC7B, ANKRD30BP2, ABHD12B, FSIP2, FAM90A24, DUX4L18, ZNF493, PGBD2, CPN2, FAM241A, ABCA9,
FAM90A12, SCD5, OR7E94P, NEGR1, CFAP54, XKR4, EPS15P1, RPS6KA5, TPH2, ANKLE1, GABRG3, B4GALNT2, CACNB4, FTO, WDPCP, KIR3DX1, RP11-56P9.10, CDH8, NWD2, CYP2E1, CYP3A5, TBC1D3P5, RAB6C-AS1, AC008132.13, PCSK5,
KATNAL2, CFAP92, SCN10A, ANKRD20A19P, TOGARAM2, DCHS2, USP17L6P, USP33, SERPINA10, FAM120C, GOLGA8J, HLA-L, AC105342.1, DUX4L25, KIAA2012, SHISA9, ACSM2B, USP17L2, ZNF37BP, RP11-726G1.1, KCNV1, ZNF562, ATP9B, DNTTIP2, ASPA,
SLC14A2, GOLGA8K, ODF2L, INTU, ZNF445, NEDD4, FRK, ZDHHC15, SLC35E3, SYCP1, SPATA6L, ASB4, AC073333.1, HELB, FERRY3, DNM1P46, SLC9A4, CCDC90B, PPIP5K2, MTARC1, ZAN, FAM153B, DNM1P51, NME7, PDE6A,
ATP5F1AP10, ZNF780A, PKD1L1, CHMP1B2P, MORC4, ZNF429, ZNF480, SLC22A20P, MPPED2, SLC2A5, SPATA31E2P, CCDC144A, DNM1P34, ZNF793, KCNE4, TEX35, RILPL2, C12orf60, TSSC2, TPTE2P2, RP11-484L7.2, PCDH15, C2CD3, UGGT2, DLGAP2
